Set: Axolemma
Species: Homo sapiens
Database: Harmonizome dataset COMPARTMENTS Text-mining Protein Localization Evidence Scores 2025
Description: The portion of the plasma membrane surrounding an axon; it is a specialized trilaminar random mosaic of protein molecules floating within a fluid matrix of highly mobile phospholipid molecules, 7-8 nm in thickness. (Gene Ontology, GO_0030673)
Link: http://amigo.geneontology.org/amigo/term/GO:0030673
Set type: cellular component
Association: protein-cellular component associations from automated text-mining of biomedical literature
Measurement: association by text-mining

Genes (1000):
CNTNAP1 NFASC MAG KCNA2 KCNA1 GLDN SPTBN4 PRG2 SCN8A CNTNAP2 CNTN2 NRCAM ANK3 CNTN1 SPTBN1 NRG1 ANK2 SCN2A KCNQ2 NGF NPPC CADM4 OMG SPTAN1 KCNAB2
NEFL APP ADAM22 BDNF GAP43 PRX NEFH KCNQ3 SCN10A NRXN1 HAPLN2 MOG NRXN2 CADM3 LGI4 GJB1 EGR2 BCAN LINGO1 SCN1A UGT8 GALC KCNC1 SYP PLP1
SCN9A GFAP MPZL1 GJC3 KCNA4 SARM1 VAMP2 L1CAM EPB41 ADD3 ADD1 ERBB3 ADD2 RTN4 NTRK1 NTRK2 NMNAT2 PTPRZ1 NTF3 KCNK4 OLIG2 BACE1 ANK1 TAC1 MAPT
RTN4R TRPV1 GDNF NECTIN1 KCNA3 SOX10 SCN11A PXDN PXDNL EPB41L2 SYN1 LLGL1 CLDN11 S100B KCNA6 LGALS4 NEFM FBF1 NAV1 OLIG1 PVALB NMNAT1 CNTF ADAM23 KLC1
KCNK2 ADGRG6 INA KCNB1 JUN CALM3 CALML6 CALML4 SYT1 NTN1 TRPA1 CALML3 CALML5 CDK5 NGFR MSN HEPACAM SCN3A AKT1 DNAH8 AIF1 MAP1B NCAM1 RBFOX3 POU3F1
ADAM28 DPYSL2 TRIM46 SNCA KCNJ10 RHOA RDX GJC2 SEMA3A THY1 FYN PCDHA4 SYN2 GPM6B ERBB2 PXMP2 SYN3 NTRK3 IL6 KIF5B IL1B METAP2 TNF UCHL1 POTEF
B4GALNT1 NSG1 IGF1 EGF SOD1 KRT76 CASP3 INS APOE SLC17A7 PLPPR1 CD4 SNAP25 MTR KCNC3 KCND2 CREB1 LGI1 KIF1A CADM2 SLC12A5 KIF3A EZR NLGN4X DRP2
TARDBP NLGN3 CHL1 SNPH EGFR CADM1 TH GAPDH NTF4 KCNA10 SLC1A2 EFNB3 KIF5C KLC3 UBE4B OR1D5 MOBP CNTNAP5 ACHE LGI3 VCAN RNMT KLC4 MTOR BASP1
TRPM8 FN1 GYPC IFNG MAPK3 CDH2 CACNA1A PMP2 PDGFRA SCN4A KCNC4 CD8A SEMA3F PRKCA ADAM11 SLC12A2 NLGN1 GRIK5 EFNA5 MAPRE3 GRIN2B SLC8A2 SLC6A3 RAB11A SLC32A1
CALB1 PRKACG KCNC2 TRPV4 PRKACB CACNA1B MYRF RHOQ DES PLPPR3 STX1A SPAST CCL2 NCAN PTEN PSEN1 CYCS PIK3CG ENO2 ICAM5 NES PIK3CB PIK3CA IL10 MYH14
ERBB4 ATF3 SDC3 TNFRSF19 SLC1A3 NLGN4Y DRICH1 MAP3K12 DLG1 RAB5A PLA2G6 AVIL PTPRB TNFRSF21 GRIA1 BIN1 SCN4B OPALIN NPY TFRC CDC42 CAPN2 SV2A GPHN SGIP1
EXOC7 GRIN2A KCNH6 P2RX3 SH2D3C CACNA1H NRP2 RAB8A GSK3B SLC6A4 TNNC1 RTN4RL2 GRIN3A RAB10 NLGN2 EPB41L1 RAB33A PIK3C3 EFNB1 CD68 ERC2 PLPPR4 NHERF1 EARS2 GRIA4
VPS72 SST LAMP1 SNAP91 SPTBN2 MAPK8IP3 EFNB2 TGFB1 SRC STXBP1 CYREN GAL3ST1 GRIK1 CFL2 FGF13 DAG1 UNC13B SLC16A1 CAMK2A NANOS1 FA2H SHH DCTN1 MTMR2 ALS2
OR7C1 YWHAQ ABHD12B KNG1 TTR FGF1 GRIN2C PNPLA6 SLC17A6 GJB6 PLLP MUSK EPX CAV1 OR2B6 ARTN KIF13B RIC8B CALB2 RHOD NFKBIZ LIF NDEL1 RABIF FUS
PIEZO2 PTPRS LAMA2 KCNB2 STMN3 FGF9 TIRAP AMPH TJP1 FGF17 HES5 FZR1 CLDN19 JAM3 KIF17 EPB41L3 SCN5A DCC KCNMA1 ARMCX1 UGCG SH3TC2 HCRT GAD1 CACNA1C
SOX11 LRFN3 FGF22 MYO5A FOS XPNPEP2 DPYSL3 CHN1 ST3GAL5 FGD4 KIF5A NRTN HDAC5 ST8SIA1 DNM1 FGF7 LGI2 KCND3 EPRS1 GAD2 MYO5B CAV3 PRNP GPM6A IL1A
FGF6 FGF16 FGF20 GSR MMP9 GRIN2D DPP6 DBH PEX5L FGF18 FGF3 ROBO2 FGF5 NTNG2 UTRN PLAT FGF4 DLK1 IL4 FGF10 CAPN1 OR5AU1 CRB3 CSPG5 KCNQ5
SLC6A1 STMN2 SLC1A1 CDH17 FGF8 PDYN C3 KCNA5 DNAJC5 RELN IL17F WASF1 ADAM10 AGRN NMNAT3 ITSN1 STX3 CTNNB1 NF2 TLR4 GDAP1 SLC8A3 VAMP7 SLC2A3 PATJ
GPR17 DSCAM GJD2 INCA1 GRIA2 KIAA0319 RAB3A NOTCH1 EEA1 MAPK8IP1 SBF2 WHRN SYT7 INSC RAB8B ITPR1 COPS3 SORCS1 FOXD4L1 TMOD4 ADAM17 APLP1 KITLG IL2 HSPG2
EXOC4 MPZ STX4 CNTN6 CNRIP1 TRAK1 CAV2 SYBU NKX2-2 ITGAM EFNA2 KCNH1 SPRR1A BCL2 KIF21A PNPLA8 SEPTIN7 TACR1 SPART MAPK11 TBC1D12 NEU3 GPRIN1 GULP1 ASIC2
STAT3 FBXL15 MYO1D TUBB3 GRM2 SDF4 PLA2G2A MAOA KCNQ4 LRRC4C ERMN ARRB2 CD44 SLC6A11 GJA1 DMD ERVW-1 FIG4 C4A PLEC DRD2 SPTLC1 ERC1 EFNA4 PLPPR5
ZDHHC17 MARCKS ILK GALP EXOC1 KCNJ2 ZFYVE27 HOMER1 TRIM9 EPHB2 PTPRC DCDC2 ATP8A2 DIP2B RAB6A DCTN4 GLUL PIGU RAB27A SNCG MYC ZDHHC8 JAG1 SPG11 KIF13A
ULK1 ACP3 ASIC1 COMT RAB3IL1 SPTB CSRP1 SLC8A1 NEO1 ADAD1 ELAVL3 RANGRF MAPK12 DPP10 KCNJ6 SYT2 ZNRF1 APBA1 FGF14 CDK20 KIF21B CAMK4 CKB HLA-DRB1 CACNA1E
SYNJ1 CKM RAB3IP LRFN5 CCDC136 VAMP4 LOX FGFBP3 ANXA6 SOX1 CNTN4 PALS1 MPP3 PLEK2 GRM5 PNMA2 KIFBP FMR1 IFNB1 MYOM2 INSR PTPN11 PDXK CAMK2G GJB2
RHOT1 CX3CL1 PLEK COX10 CCL3 RAB27B SOX2 GFRA1 APLP2 EXOC8 NRDC SLC18A2 SYNPR MAOB POU4F1 CKMT2 CKMT1B HSPA8 DPYSL5 BAX TBC1D24 LIN7A GRID2 ERV3-1 TNFRSF1A
KCNT2 POU3F2 PLXNA4 ERVFRD-1 LRRC4 SIRT2 NAB1 SLC7A13 ID4 WDFY1 SCIN CX3CR1 SEMA3B MAPK13 ITPR3 SNAP23 CNTN3 GBA1 GAL3ST4 SHPK CPAMD8 KCNK18 ATG7 ABHD6 TINAGL1
UNC13A PTGS2 MYO5C MAPK8 ITSN2 DISC1 OPRM1 LITAF NRG2 SMCO4 PTK2 ARHGAP1 DCP1B RAB13 ATP1A3 TUB HIF1A CTRL CXCL12 EXOC5 RAB11FIP2 ATG5 CSF2 TPPP EXOC6
CASP6 GLB1 SPTLC2 ZNF395 EMG1 GSN NTN3 GRM1 PLXNA1 SORT1 ATP10B DCX KCNH8 LYPLA2 FURIN ASPNAT MRGPRD IGSF5 AKR1B1 SMAD1 LSAMP FYCO1 WASL OR51E1 SEMA4D
SCN1B KCNAB1 GDA UNC5A SLIT3 PLXNA3 CAMK2B KCNIP2 PPFIA3 MPP2 LRFN4 PICALM PLA2G2D EMX1 FABP7 PALS2 CEP72 TREM2 OR2T8 DYNLT1 ICAM1 MAPK14 NALCN KCNAB3 RYK
HCN1 RIMS1 ANXA2 TYRO3 LRRTM2 OR6F1 RIPK2 KCNT1 CLTCL1 LRRC4B CA2 EPS15 TP53 CRH GRIPAP1 HDAC1 PLEKHG5 CAMSAP2 ARF6 BCHE ACAN SLC18A3 CHRM1 SEMA3C KDR
CXCL10 PVR DNM2 CACNG2 CTXN3 RYR1 LMTK2 STX12 SCRIB HSPA4 DMTN HMGCR CCR2 OCLN FASLG ADAM19 HCN3 CA4 ASPA GPX6 EDN1 GPX5 GPX8 LIMK1 ENTHD1
CLSTN1 SURF6 DHH C1D GPX7 B3GALT4 ROBO1 SAMD13 EXOC2 CACNA1D B4GALT6 CDH22 STK11 FLOT1 EXOC3 TPM3 CLU GPX2 LEP RAB11FIP5 PRKCG ACE2 EHD4 PICK1 NXN
PLXNA2 DRD1 KCNS2 GPX3 LGALS12 FOXB1 MAP6 LRRK2 CXCL8 ARSA CANX ROCK2 ACKR1 KCNK10 GRIK3 FXN MFN2 CASK CLTC TRIM72 RYR2 HCN4 EPHA7 HDAC3 ST8SIA4
SCN7A SNAPIN GJD3 MMP2 SOS1 SIRT1 ROBO3 SFTPA2 PLAAT5 RAB4A LGALS3 RAB19 CACNA1S ADGRG1 UNC5B CCL5 MAPRE2 KCNJ11 LRRTM1 MGLL BCL2L1 KCNH7 TIAM1 PCYT2 XKR8
NRP1 IL22 GNPAT HDAC9 CLMP STX1B ALPP NRN1 SNX16 CDK5R1 DNER ARHGAP17 ST6GAL2 CSF3 CSPG4 PMCH ITIH4 ABHD12 PCDHGA3 ROCK1 MNX1 NKX6-2 PTN SYNGAP1 CXCR4
MAP2K1 TMOD2 SHANK3 CD86 ATP1A4 VCP SEZ6 EPHA5 BECN1 DNAJC6 PENK VCAM1 EHD1 MEGF10 OPN4 EPHA1 AXL PDXP TGFB2 ARRB1 MACF1 NAMPT PPIF ITGB1 ADI1
EPHA4 HCLS1 HESX1 FRMD6 PEX5 TMOD3 PLA2G4A EPHB1 LYPLA1 BCL2L2 NLRP3 SYNPO SRP54 CRMP1 ESR1 CNTNAP4 PRKD1 ASCL1 NUAK1 MARK2 ITM2B CTTN FGFR2 SYT4 MLLT11
PRKN APPL1 C4B PPP2R3C MICAL1 OPN3 SLC9A9 KIF16B NFKB1 RAPGEF4 CTSD CLEC16A CASP9 CNTNAP3 TGOLN2 RAB3B MECP2 CAMK1D SEZ6L2 ISL1 FIGN CD52 NXPH1 TBC1D9B ITK
ZNF24 HSD17B4 SPTLC3 SLC12A6 OCM JAM2 PAFAH1B1 PSMA7 TLR2 PIEZO1 SYT13 NAPEPLD GFM1 ACE CTSB CLDN5 KCNE4 RAB35 TTYH1 A2M IL13 CDH8 CACNA1F ENPP6 ADORA2A
DACT2 PLCD1 TRAK2 MAP3K13 CD9 AFDN KCNH5 SOX5 FEZF2 TSPO PSEN2 TNFSF13B PRRT4 ATP7A GPR151 HTR1A KIFAP3 OR51E2 CMTM6 ANXA5 TRPV3 RAB17 TNFRSF12A PLA2G10 ERBIN
